MP_IMPAIRED_LEARNING
Mus musculus, MSigDB 2026.2.Mm, Mammalian Phenotype Ontology

impaired ability to aquire lasting change in behavior that is the result of experience

Exact source: MP:0012315

Members (163):
Adcy2 Adcy3 Adgrb1 Adnp Adra1b Akt3 Ap1s2 App Arhgap32 Arid1b Arsg Arx Atp1a3 Atp6v1b2 Atp7b Atp9a Bace1 Bex3 Brd7 Btg1 Cacna1b Cacng8 Calhm2 Camkk2 Camkmt
Capza2 Ccdc88a Chd8 Chmp2b Chrnb2 Clstn2 Cpe Crbn Cry1 Cttnbp2 Ddhd2 Dgcr8 Dgkh Disc1 Dlgap4 Dnmt1 Dstyk Dyrk1a Eid1 Eml1 Esr1 Fgf13 Fgf14 Fmr1 Fosb
Foxn1 Ftsj1 Gabbr1 Gabbr2 Gabra1 Gabrb3 Gm2a Gnb1 Gpr83 Gpr88 Gprasp2 Grin1 Gripap1 Grm5 Grn Hfe Hgsnat Hnrnph2 Hprt1 Htr2c Il33 Immt Iqsec2 Itpr3 Kalrn
Kansl1 Kcnab1 Kcnq2 Kdm5c Kif21b Kif3b Kif4 Kmt2d L2hgdh Lhx5as1 Lrrc4b Marveld1 Mettl15 Mrpl3 Mrps5 Ncs1 Nedd9 Nfix Ngf Nlgn1 Nlrp6 Npc1 Nps Nr2f1 Nr4a2
Nrep Nsun5 Ntm Nxf7 Otc Phf8 Plppr5 Prex1 Prkaa2 Prrt1 Ptchd1 Pten Ptma Ptms Rasgrf1 Rbfox3 Rnf180 Rps23rg1 Ryr3 Scn1a Sctr Sf3b2 Shank3 Sipa1l1 Slc12a5
Slc2a1 Slc6a8 Sorcs3 Sorl1 Sp4 Stub1 Supt16 Syn1 Syn3 Syt4 Tacr3 Tafa2 Tafa5 Tardbp Tbr1 Tcf4 Tet1 Thoc2 Thop1 Thrb Timm8a1 Tmco1 Tnc Trappc9 Trim47
Trim67 Trmt10a Tspan7 Ube2a Uqcrc1 Vcp Vps13b Vrk3 Wwc1 Ythdf1 Zdhhc9 Zfp142 Zfp804a
